Kinase: BCKDK (branched chain keto acid dehydrogenase kinase)
Species: Homo sapiens
Database: KEA3, STRING library
Content: functional partners from STRING

Associated proteins (713):
A1BG-AS1, AADAT, AARS2, AASDH, ABCA1, ABCB10, ABCB8, ABCB9, ABCD1, ABCD2, ABCF1, ABCF2, ABCF3, ABHD17A, ABHD17B, ABHD17C, ACAD10, ACAD11, ACADM, ACADS, ACCS, ACCSL, ACMSD, ACO1, ACO2,
ACOT13, ACOT2, ACOX3, ACP1, ACSF2, ACTR1A, ACTRT1, ADCK1, ADCK2, ADCK5, ADSL, AGL, AGO2, AGXT, AHCY, ALAD, ALDH18A1, ALDH6A1, ALDOA, ALDOB, ALDOC, ALG5, AMIGO2, AMT, ANKRD28,
ANO5, ANTKMT, APOA4, ARAF, ARL4D, ARPC2, ART5, ASL, ASS1, ATG7, ATP5F1B, ATP5F1C, ATP5F1D, ATP5ME, ATP5MF, ATP5MG, ATP5MK, ATP5PB, ATP5PD, ATP5PO, ATP7A, ATP7B, ATR, AUH, BCAT1,
BCAT2, BCKDHA, BCKDHB, BHLHE40, BIVM-ERCC5, BOLA2, BOLA2B, BTD, BTG2, BUB1B-PAK6, CALM3, CALR, CALR3, CAPZA1, CARHSP1, CAT, CBR4, CC2D1A, CCNG1, CD151, CD320, CDC25A, CDC25B, CDC25C, CDIPT,
CDK1, CDK12, CDK13, CDK14, CDK15, CDK16, CDK17, CDK18, CDK19, CDK2, CDK3, CDK4, CDK6, CDK7, CDK8, CDYL, CDYL2, CETN1, CETN2, CETN3, CFL1, CHD8, CHDH, CHEK2, CIDEB,
CKB, CLK3, CLPB, CLPP, CLPX, CNTN5, CNTNAP2, COASY, COPA, COQ3, COQ5, COQ8A, COQ8B, COX10, COX5A, COX6C, COX7C, COXFA4, CPOX, CPT2, CRB2, CRY1, CRY2, CTTNBP2NL, CTU1,
CYB5R4, CYC1, CYCS, CYFIP1, CYP2C18, DAPP1, DBT, DCPS, DDRGK1, DDX41, DDX54, DDX60, DDX60L, DGAT2, DHTKD1, DICER1, DLAT, DLD, DLGAP2, DLST, DMAC2L, DMC1, DNAJC10, DPAGT1, DPM1,
DYRK1A, DYRK1B, DYRK2, DYRK3, DYRK4, ECE1, ECHDC1, ECHDC2, ECHS1, ECI1, ECI2, EEF2, EHHADH, EIF2AK4, EIF5A, EIF5A2, EIF5AL1, ENO3, EPHA3, EPHX2, EPRS1, ERCC5, ETFB, ETFDH, EXOSC10,
FAM47E, FARSA, FASN, FBP1, FBP2, FBXL19, FDFT1, FH, FIBP, FRYL, FXN, G6PD, GALE, GALK1, GAPDH, GAPDHS, GARS1, GART, GCNT3, GIN1, GK, GLUL, GMPS, GNB2, GNE,
GNPDA1, GOSR1, GPATCH8, GPHN, GPI, GPS1, GPT, GPT2, GRHPR, GSK3A, GSK3B, GTF2B, GYS1, GYS2, H6PD, HADH, HADHA, HADHB, HAGH, HAO1, HAO2, HARS2, HAS1, HAS2, HAS3,
HASPIN, HCRT, HDDC3, HGS, HIBADH, HIBCH, HIPK1, HIPK2, HIPK3, HIPK4, HKDC1, HMBS, HMGCR, HPD, HPRT1, HPS3, HSD17B10, HSD17B14, HSD17B8, HSF1, HSF2, HSF4, HSFX1, HSFX2, HSP90AA1,
HSPA13, HSPD1, HSPE1, HTRA1, HTRA2, HTRA3, HTRA4, IARS2, IDH3B, IGF1R, ILKAP, INHBE, INPP5F, INS, INSR, INSRR, IP6K2, IREB2, ISLR, IYD, KAT8, KCNH1, KCNH5, KCTD9, KDM6A,
KDM6B, KGD4, KIF11, KIF21B, KLF15, KLHL33, KPNA4, KRABD2, KYAT1, KYAT3, L2HGDH, LACC1, LARS1, LDHA, LENG8, LGSN, LIPE, LOC102724560, LONP1, LONRF2, LRRC39, LRRK1, LRRK2, LYPLA1, LYPLA2,
MAP2K1, MAP2K2, MAP2K5, MAP3K1, MAP3K12, MAP3K14, MAP3K19, MAP3K2, MAP3K3, MAP3K4, MAP3K7, MAP4K1, MAPK1, MAPK11, MAPK12, MAPK13, MAPK14, MAPK15, MAPK3, MAPK4, MAPK6, MAPK7, MAPKAPK3, MBLAC2, MBTPS2,
MCAT, MCCC1, MCEE, MDH2, MDK, ME2, MECR, METTL16, METTL21C, MFN2, MICOS10, MID1IP1, MLH1, MLST8, MMADHC, MMD, MOGAT1, MOGAT2, MOGS, MOSPD3, MPI, MRPL12, MRPL13, MRPS12, MSRB1,
MSRB2, MT-ATP6, MT-CO2, MT-ND1, MT-ND5, MTHFR, MTOR, MTX1, MYH7, NADSYN1, NCOR1, NCOR2, NDRG3, NDUFA10, NDUFA11, NDUFA12, NDUFA13, NDUFA2, NDUFA3, NDUFA7, NDUFA9, NDUFAB1, NDUFAF6, NDUFB3, NDUFB4,
NDUFB6, NDUFB7, NDUFB8, NDUFB9, NDUFC2, NDUFS1, NDUFS4, NDUFS5, NDUFS6, NDUFS7, NDUFS8, NDUFV1, NDUFV2, NIT1, NIT2, NLGN3, NUBP2, NUS1, NYNRIN, OGDH, OGDHL, OLA1, OSBPL9, OTC, OXSM,
PAK1, PAK2, PAK3, PAK4, PAK5, PAN3, PARN, PASK, PAXX, PC, PCBD2, PCCB, PCID2, PCK1, PCK2, PDCD4, PDF, PDHA1, PDHA2, PDHB, PDHX, PDP1, PDP2, PDPK1, PDSS1,
PDSS2, PEX13, PEX7, PFKFB4, PGC, PGPEP1, PHACTR4, PHLPP2, PI4KA, PI4KB, PIDD1, PIK3C2A, PIK3C2B, PIK3C2G, PIK3C3, PIK3CA, PIK3CB, PIK3CD, PIK3CG, PIK3R1, PIK3R2, PIK3R3, PIN1, PIN4, PKLR,
PKM, PKN3, PLEKHJ1, PLGRKT, PLOD1, PM20D1, PM20D2, PMM1, PMM2, PNMA8B, PNPLA6, PNPT1, POLG2, PON3, PP2D1, PPAT, PPM1A, PPM1B, PPM1D, PPM1E, PPM1F, PPM1G, PPM1K, PPM1L, PPM1N,
PPOX, PPP1CA, PPP1CB, PPP2R1A, PPP2R3C, PPP4C, PPP6R1, PPP6R2, PPP6R3, PPTC7, PRDX2, PRDX3, PRDX4, PRDX6, PRKAG1, PRKAG2, PRKAG3, PRKAR2A, PRKCD, PRKDC, PRL, PRMT1, PRPS1, PRPS1L1, PRPS2,
PRPSAP1, PRPSAP2, PRR12, PRSS27, PRSS33, PRSS8, PRTFDC1, PSENEN, PSMD9, PTGES2, PTPN23, PTPRG, PUDP, PYCR1, QTGAL, RAB29, RAC3, RAD51, RAD51B, RAD51C, RAD51D, RALGPS1, RALGPS2, RANGRF, RAPGEF1,
RASGEF1B, RASGRF1, RASGRF2, RASGRP1, RASGRP2, RASGRP3, RASGRP4, RBKS, RGS16, RHBDD1, RHBDD2, RHBDD3, RHOT1, RHOT2, RIDA, RIOK1, RIPK4, RNASEL, RNF167, RNH1, RPL22, RPL29, RPS23, RPS6, RPS6KB1,
RPS6KB2, RPSA2, RPTOR, RTL1, SAMM50, SCAND3, SCD, SCO1, SCYL2, SDHA, SDHB, SDHC, SGK1, SGK2, SGK3, SH3PXD2A, SH3PXD2B, SHANK2, SIRT3, SIRT6, SLC11A1, SLC11A2, SLC12A9, SLC16A10, SLC1A7,
SLC25A11, SLC25A3, SLC2A10, SLC2A12, SLC2A13, SLC2A4, SLC2A6, SLC2A8, SLC33A2, SLC43A1, SLC6A15, SLC75A1, SLC9A9, SLC9D1, SMG1, SNRNP70, SNRPD1, SNRPD2, SOD2, SOS1, SOS2, SPG7, SPTA1, SREBF1, SREBF2,
SRP54, SRPK1, SRPK2, SRPK3, SRSF3, STK24, STK25, STK26, STK32A, STK32B, STK32C, STK38, STK38L, STOML2, STX1B, SUCLG2, SUGT1, SUMO1, TAB1, TAF4, TAF4B, TAT, TEN1-CDK3, TENT2, THOC1,
TKT, TM4SF1, TMED7, TMEM126A, TMEM14C, TMEM161B, TMEM175, TMEM184A, TMEM222, TMEM256, TMLHE, TOMM40, TOP2A, TOP2B, TP53RK, TPI1, TPRN, TRAF4, TRAP1, TREH, TRIB3, TRIM38, TRIT1, TRRAP, TSPAN11,
TSPO, TTBK2, TTI1, TUFM, TXNRD1, TYK2, TYMS, TYSND1, UBE2G2, UBE3B, UCP2, UGDH, UPB1, UQCC1, UQCC3, UQCRB, UQCRC1, UQCRFS1, UQCRQ, UROD, VARS1, VKORC1, VNN1, VNN2, VNN3P,
VPS13B, WDTC1, WHAMM, WIPI1, WIPI2, WSCD2, XPO5, XRCC3, ZFYVE1, ZMPSTE24, ZNF316, ZNF646, ZNF768
